mir100
Homo sapiens, Harmonizome dataset GeneRIF Biological Term Annotations

Set type: biological term
Association: gene-biological term associations from literature-supported statements describing functions of genes
Measurement: association by literature curation

Genes (17):
- ATM (ATM serine/threonine kinase)
- BMPR2 (bone morphogenetic protein receptor type 2)
- CCN1 (cellular communication network factor 1)
- CTDSPL (CTD small phosphatase like)
- FGFR3 (fibroblast growth factor receptor 3)
- HOXA1 (homeobox A1)
- IGF2 (insulin like growth factor 2)
- MIR100 (microRNA 100)
- MIR125B1 (microRNA 125b-1)
- MIR125B2 (microRNA 125b-2)
- MIR192 (microRNA 192)
- MIR199B (microRNA 199b)
- MIR429 (microRNA 429)
- MIR99A (microRNA 99a)
- MIR99B (microRNA 99b)
- MTOR (mechanistic target of rapamycin kinase)
- PLK1 (polo like kinase 1)
